# alcohol dehydrogenase (NADP+) activity

Organism: Candida parapsilosis CDC317
Source: Gene Ontology annotations
Aspect: molecular function
Evidence codes: IDA direct assay

Catalysis of the reaction: an alcohol + NADP+ = an aldehyde or ketone + NADPH + H+.

Genes annotated directly (1):
- CPR-C2: enables, IDA PMID:23828603

Further genes annotated to more specific terms (6):
- SCR2
- CPAR2_701460 (pyridoxine 4-dehydrogenase)
- SCR3
- SOU2
- ADH1 (Adh1p)
- SADH

Identifier: GO:0008106
Synonyms: alcohol:NADP dehydrogenase activity; aldehyde reductase (NADPH) activity; NADP-aldehyde reductase activity
Parent terms: is a alcohol dehydrogenase [NAD(P)+] activity
Child terms with annotated genes: carbonyl reductase (NADPH) activity (5); pyridoxine 4-dehydrogenase (NADP+) activity (1)
